# Periventricular ribbonlike heterotopia

Organism: Homo sapiens
Source: Human Phenotype Ontology gene annotations

Heterotopia that forms a continuous wavy line along the ventricular wall.

Genes with this phenotype in their diseases (1):
- APC2 (APC regulator of Wnt signaling pathway 2): cortical dysplasia, complex, with other brain malformations 10 (OMIM:618677, 5/9)

Identifier: HP:0032390
Parent terms: is a Periventricular heterotopia
